regulation of neutrophil migration
Bos taurus, Gene Ontology annotations

Any process that modulates the frequency, rate or extent of neutrophil migration.

Identifier: GO:1902622
Parent terms: is a regulation of leukocyte migration
Regulates: regulates neutrophil migration
Child terms with annotated genes: regulation of neutrophil chemotaxis (11); negative regulation of neutrophil migration (1); positive regulation of neutrophil migration (12); regulation of neutrophil extravasation (2)
Aspect: biological process
Evidence codes: IBA biological aspect of ancestor

Genes annotated directly (1):
- RAC2 (Rac family small GTPase 2): involved in, IBA

Further genes annotated to more specific terms (14):
BST1 C1QBP CD74 CD99 DNM1L FUT4 FUT7 IL23A MCU MPP1 NCKAP1L RAC1 RIPOR2 TMSB4
